Disease: basal laminar drusen
Species: Rattus norvegicus
Database: Alliance of Genome Resources disease annotations
Description: A retinal drusen characterized by yellow-white deposits (drusen) that accumulate beneath the retinal pigment epithelium on Bruch membrane and that has material basis in mutations in the CFH gene on chromosome 1q31.3.
Identifier: DOID:0060746
Synonyms: cuticular drusen; drusen of Bruch membrane; grouped drusen, early adult-onset
Parent terms: is a monogenic disease; is a retinal drusen; is a Hereditary Eye Diseases
Evidence codes: IEA electronic annotation

Associated genes (1):
- Cfh (complement factor H): implicated via orthology, IEA based on CFH (Hsa)
